pdyn
Homo sapiens, Harmonizome dataset GeneRIF Biological Term Annotations

prodynorphin. The protein encoded by this gene is a preproprotein that is proteolytically processed to form the secreted opioid peptides beta-neoendorphin, dynorphin, leu-enkephalin, rimorphin, and leumorphin. These peptides are ligands for the kappa-type of opioid receptor. Dynorphin is involved in modulating responses to several psychoactive substances, including cocaine. Multiple alternatively spliced transcript variants encoding the same protein have been found for this gene. [provided by RefSeq, Jul 2010] (NCBI Entrez Gene Database, 5173)

Set type: biological term
Association: gene-biological term associations from literature-supported statements describing functions of genes
Measurement: association by literature curation

Genes (10):
- AGT (angiotensinogen)
- APOE (apolipoprotein E)
- DRD3 (dopamine receptor D3)
- IL1A (interleukin 1 alpha)
- IL1RN (interleukin 1 receptor antagonist)
- OPRD1 (opioid receptor delta 1)
- OPRK1 (opioid receptor kappa 1)
- PDYN (prodynorphin)
- PENK (proenkephalin)
- REST (RE1 silencing transcription factor)
